Organism: Homo sapiens
Source: miEAA, miRWalk GO mature

microRNAs (23):
- hsa-miR-758-3p
- hsa-miR-629-5p
- hsa-miR-197-3p
- hsa-miR-155-5p
- hsa-miR-16-5p
- hsa-miR-101-3p
- hsa-miR-449a
- hsa-miR-335-5p
- hsa-miR-33a-5p
- hsa-miR-27a-3p
- hsa-miR-766-3p
- hsa-miR-26a-5p
- hsa-miR-484
- hsa-miR-26b-5p
- hsa-miR-34a-5p
- hsa-miR-765
- hsa-miR-24-3p
- hsa-miR-33b-5p
- hsa-miR-21-5p
- hsa-miR-34b-5p
- hsa-miR-34c-5p
- hsa-miR-19a-3p
- hsa-miR-128-3p

microRNA set: GO0055091 phospholipid homeostasis
